Organism: Homo sapiens
Source: Enrichr library PFOCR Pathways 2023
Set type: genes read from a pathway figure of a published paper
Resource: https://pfocr.wikipathways.org/

Genes (14):
- PAH (phenylalanine hydroxylase)
- ASNS (asparagine synthetase (glutamine-hydrolyzing))
- BCAT1 (branched chain amino acid transaminase 1)
- GLS (glutaminase)
- SHMT2 (serine hydroxymethyltransferase 2)
- ASS1 (argininosuccinate synthase 1)
- TYR (tyrosinase)
- PSAT1 (phosphoserine aminotransferase 1)
- SHMT1 (serine hydroxymethyltransferase 1)
- BCAT2 (branched chain amino acid transaminase 2)
- ASL (argininosuccinate lyase)
- PHGDH (phosphoglycerate dehydrogenase)
- PSPH (phosphoserine phosphatase)
- PRODH (proline dehydrogenase 1)

Gene list: PMC6562791 F1
Study: PMC6562791
